Gene list: ABpraa(WBbt:0006007)
Species: Caenorhabditis elegans
Database: WormEnrichr library Anatomic Associations WormBase 2018
Set type: genes associated with an anatomical structure

Genes (18):
mrg-1, plp-1, elt-6, mes-3, pes-1, unc-40, sdz-33, cnd-1, ceh-43, ten-1, ceh-16, scc-1, inx-3, sun-1, egl-18, sdz-36, sdz-4, nhr-2
